Organism: Homo sapiens
Source: Enrichr library Rare Diseases GeneRIF Gene Lists
Set type: genes associated with a disease
Resource: https://www.ncbi.nlm.nih.gov/gene/about-generif

Genes (42):
ACE, CCR5, CD209, CD276, CXCL8, CYP1A1, EGFR, FCN2, FOXA2, GSTM1, HAVCR1, HAVCR2, IFNG, IL10, IL17A, IL18, IL2, IL4, IL5, IL6, IL9, ITGA5, LILRA2, MBL2, MCAM,
MMP9, MUC1, NOS3, PHOX2B, PLG, RANBP2, SELE, SFTPA1, SFTPA2, SFTPD, STAT6, TIMP1, TLR1, TLR2, TLR4, TLR6, VEGFA

Gene set: Mycoplasmal pneumonia
